# Embryo Implantation, Delayed

Organism: Mus musculus
Source: miEAA, MNDR mature

microRNAs (10):
mmu-miR-181a-1-3p mmu-miR-181a-2-3p mmu-miR-181a-5p mmu-miR-181b-1-3p mmu-miR-181b-2-3p mmu-miR-181b-5p mmu-miR-181c-3p mmu-miR-181c-5p mmu-miR-181d-3p mmu-miR-181d-5p
